# response to gamma radiation (GO:0010332)

Organism: Drosophila melanogaster
Source: FlyEnrichr library GO Biological Process 2018
Set type: genes annotated to a Gene Ontology biological process

Genes (15):
p53, Dark, Chrac-14, fbl, Irbp, Brca2, Ilp8, hid, rpr, Caf1-180, Ku80, Utx, EndoGI, Tctp, lok
